Disease: aneurysm-osteoarthritis syndrome
Species: Homo sapiens
Database: GenCC gene-disease validity submissions
Identifier: MONDO:0013426

Genes (1):
- SMAD3 (SMAD family member 3): strong (autosomal dominant, Genomics England PanelApp); strong (autosomal dominant, Labcorp Genetics (formerly Invitae)) PMID:21778426 PMID:22167769; supportive (autosomal dominant, Orphanet) PMID:22167769; definitive (autosomal dominant, G2P) PMID:21217753 PMID:29392890
